GO term: B cell chemotaxis
Species: Sus scrofa
Database: Gene Ontology annotations
Description: The directed movement of a B cell guided by a specific chemical concentration gradient. Movement may be towards a higher concentration (positive chemotaxis) or towards a lower concentration (negative chemotaxis).
Identifier: GO:0035754
Parent terms: is a lymphocyte chemotaxis
Aspect: biological process
Evidence codes: IEA electronic annotation; ISS sequence or structural similarity

Genes annotated directly (4):
- CH25H (cholesterol 25-hydroxylase): involved in, ISS
- CYP7B1 (cytochrome P450 family 7 subfamily B member 1): involved in, IEA
- GAS6 (growth arrest specific 6): involved in, IEA
- HSD3B7 (hydroxy-delta-5-steroid dehydrogenase, 3 beta- and steroid delta-isomerase 7): involved in, IEA
